GO term: alpha-L-fucosidase activity
Species: Macaca mulatta
Database: Gene Ontology annotations
Description: Catalysis of the reaction: an alpha-L-fucoside + H2O = an alcohol + L-fucose.
Identifier: GO:0004560
Parent terms: is a fucosidase activity
Aspect: molecular function
Evidence codes: IBA biological aspect of ancestor; IEA electronic annotation

Genes annotated directly (2):
- FUCA2 (alpha-L-fucosidase 2): enables, IBA; IEA
- FUCA1 (alpha-L-fucosidase 1): enables, IBA; IEA
